Organism: Homo sapiens
Source: Rat Genome Database disease ontology annotations
Evidence codes: IAGP association of genotype and phenotype

Genes annotated directly (1):
- SLC22A12 (solute carrier family 22 member 12): IAGP from ClinVar PMID:14694169; IAGP from ClinVar PMID:25741868

Disease: Familial Renal Hypouricemia due to Tubular Hypersecretion
Identifier: DOID:9007733
Synonyms: FAMILIAL RENAL HYPOURICEMIA
Parent terms: is a renal tubular transport disease
